Organism: Candida albicans SC5314
Source: Gene Ontology annotations
Aspect: biological process
Evidence codes: IBA biological aspect of ancestor

Genes annotated directly (2):
- AGC1 (amino acid transporter): involved in, IBA
- CAALFM_CR05480WA (mitochondrial 2-oxodicarboxylate carrier): involved in, IBA

Further genes annotated to more specific terms (1):
- CAALFM_C604110WA (aspartate/glutamate transporter)

GO term: L-glutamate transmembrane transport
The directed movement of L-glutamate across a membrane by means of some agent such as a transporter or a pore.
Identifier: GO:0015813
Parent terms: is a L-glutamate import; is a L-alpha-amino acid transmembrane transport
Child terms with annotated genes: L-glutamate transmembrane import into vacuole (1)
